membrane lipid metabolic process (GO:0006643)
Drosophila melanogaster, FlyEnrichr library GO Biological Process GeneRIF Predicted zscore

Set type: genes predicted for the term from their co-expression with genes already linked to it

Genes (57):
- ALiX (ALG-2 interacting protein X)
- alpha-Spec (alpha Spectrin)
- Ance (Angiotensin converting enzyme)
- beta-Spec (beta Spectrin)
- betaTub97EF (beta-Tubulin at 97EF)
- bowl (brother of odd with entrails limited)
- Cad96Ca (Cadherin 96Ca)
- Cad99C (Cadherin 99C)
- CG3632 (uncharacterized protein)
- cora (coracle)
- crc (cryptocephal)
- Dad (Daughters against dpp)
- dally (division abnormally delayed)
- dia (diaphanous)
- Diap1 (Death-associated inhibitor of apoptosis 1)
- Dif (Dorsal-related immunity factor)
- drpr (draper)
- Fas3 (Fasciclin 3)
- fz2 (frizzled 2)
- Gli (Gliotactin)
- gzl (godzilla E3 ubiquitin protein ligase)
- if (inflated)
- Itpr (Inositol 1,4,5,-trisphosphate receptor)
- jar (jaguar)
- Kank (kank)
- Lpin (Lipin)
- mew (multiple edematous wings)
- Mfe2 (peroxisomal Multifunctional enzyme type 2)
- mib1 (mind bomb 1)
- Mmp1 (Matrix metalloproteinase 1)
- modSP (modular serine protease)
- mthl10 (methuselah-like 10)
- Myo61F (Myosin 61F)
- mys (myospheroid)
- Ncc69 (sodium chloride cotransporter 69)
- Nrg (Neuroglian)
- Nrx-IV (Neurexin IV)
- p130CAS (p130CAS)
- Pcf11 (Pcf11 cleavage and polyadenylation factor subunit)
- PGRP-LC (Peptidoglycan recognition protein LC)
- PKD (Protein Kinase D)
- Pkn (Protein kinase N)
- rhea (rhea)
- rols (rolling pebbles)
- sano (serrano)
- scb (scab)
- shf (shifted)
- sick (sickie)
- so (sine oculis)
- Tep4 (Thioester-containing protein 4)
- TM9SF2 (Transmembrane 9 superfamily protein member 2)
- tsl (torso-like)
- vari (varicose)
- WASp (WASp)
- wdp (windpipe)
- wit (wishful thinking)
- wnd (wallenda)
